Gene set: BL4927 (TRIM37)
Species: Homo sapiens
Database: Harmonizome dataset NURSA Protein Complexes
Set type: protein complex
Association: protein-protein complex associations by identification of protein in complex recovered using IP-MS
Measurement: protein complex by immuno-precipitation followed by mass spectrometry

Genes (177):
ACTA1, ACTB, ACTC1, ADGRL2, AHNAK2, ALYREF, ANLN, ANXA2, ATAD2, ATAD5, BLM, CCAR1, CCT2, CDCA5, CDK9, CEP170, CHD4, CHD8, CKAP5, CLASP1, CLASP2, CNOT1, COPZ1, CTNND1, DACT1,
DCD, DDB1, DDIT4, DDX17, DDX39A, DDX46, DDX5, DFFB, DIDO1, DSP, EEF1A1, EHMT1, EHMT2, EIF4A1, EIF4A2, EIF4A3, ETS2, EWSR1, FAM161A, FCHSD1, FHL3, FKBP15, FLNA, FLYWCH2, FNBP4,
GAPDH, GIGYF2, GTF2I, GTF3C1, H2AC14, HCFC1, HEATR1, HEATR5A, HNRNPA1, HNRNPA2B1, HNRNPA3, HNRNPAB, HNRNPH2, HNRNPK, HNRNPM, HNRNPR, HNRNPU, HRNR, HSF2, HSP90AA1, HSP90AB1, HSPA1A, HSPA1B, HSPA1L, HSPA5,
HSPA6, HSPA8, HSPB1, IQGAP1, KIF14, KIF23, KIFC1, KLHL36, LDHA, LMNA, MAD1L1, MATR3, MCM2, MCM3, MCM5, MCM6, MCM7, MDC1, MKI67, MSH6, MTRES1, NFRKB, NONO, NPM1, NUMA1,
NUP153, PARP1, PAXIP1, PCBP1, PCBP2, PCM1, PDS5A, PFKP, PNO1, POLDIP3, POLR1A, POLR3A, PRC1, PRDX1, PRPF8, PTBP1, QKI, RACGAP1, RAD50, RAD51AP1, RAVER1, RBM7, RFC1, RFC2, RFC3,
RFC4, RIF1, RPA2, RPLP0, RPRD2, RPS3, RPS4Y1, RUFY1, RUVBL1, RUVBL2, SAP30, SEPTIN7, SEPTIN9, SET, SF3B1, SFPQ, SLTM, SMC1A, SMC3, SNRNP200, SP1, SPTAN1, SSBP3, SYMPK, TAF10,
TAGLN3, TANC1, TARDBP, TCOF1, TOP2A, TPX2, TRIM21, TRIP13, TUBA1B, TUBA1C, TUBA3E, TUBB, TUBB3, TUBB4B, U2AF1, UBAP2L, UBR5, UBTF, VIM, WDR36, WIZ, YWHAE, YWHAG, YWHAQ, YWHAZ,
ZC3H18, ZNF148
